PMC10290283-biol-2022-0622-sm3.pdf-349-TFE3 TFE3
Homo sapiens, Enrichr library Rummagene transcription factors

Study: PMC10290283
Set type: gene sets mined from supplementary tables of open-access papers
Resource: https://rummagene.com/

Genes (39):
AASDH, ABHD8, ATL1, CCDC7, CCDC74A, CCDC74B, CDH12, CFAP69, CIAO1, COMP, DENND4A, ELMO3, FAAP100, FAM162B, FAM193A, FFAR4, FOXQ1, GLT8D1, GTF2I, LMAN2L, MCM8, MDC1, MGRN1, OSBPL7, PGM2,
PPIE, RDH11, RDX, RIOK3, SAR1A, SBK3, SERP2, SLAIN1, SLC36A2, SQLE, TAS2R39, TFRC, TMEM8B, ZNF471
